Organism: Homo sapiens
Source: miEAA, GO Annotations indirect mature

microRNAs (1028):
hsa-let-7a-5p, hsa-let-7b-5p, hsa-let-7c-5p, hsa-let-7d-5p, hsa-let-7e-5p, hsa-let-7f-5p, hsa-let-7g-5p, hsa-let-7i-5p, hsa-miR-1-3p, hsa-miR-1-5p, hsa-miR-100-3p, hsa-miR-100-5p, hsa-miR-101-3p, hsa-miR-101-5p, hsa-miR-103a-3p, hsa-miR-105-5p, hsa-miR-106a-5p, hsa-miR-106b-5p, hsa-miR-107, hsa-miR-10a-5p, hsa-miR-10b-5p, hsa-miR-1180-5p, hsa-miR-1182, hsa-miR-1197, hsa-miR-1199-3p,
hsa-miR-1205, hsa-miR-1206, hsa-miR-1207-5p, hsa-miR-1208, hsa-miR-122-5p, hsa-miR-1224-3p, hsa-miR-1224-5p, hsa-miR-1226-3p, hsa-miR-1226-5p, hsa-miR-1227-3p, hsa-miR-1229-3p, hsa-miR-1231, hsa-miR-1233-5p, hsa-miR-1236-5p, hsa-miR-1237-3p, hsa-miR-1238-3p, hsa-miR-1238-5p, hsa-miR-124-3p, hsa-miR-1245b-5p, hsa-miR-1247-3p, hsa-miR-1248, hsa-miR-1249-5p, hsa-miR-1250-3p, hsa-miR-1252-3p, hsa-miR-1257,
hsa-miR-1258, hsa-miR-125a-3p, hsa-miR-125a-5p, hsa-miR-125b-5p, hsa-miR-126-3p, hsa-miR-126-5p, hsa-miR-1260a, hsa-miR-1260b, hsa-miR-1264, hsa-miR-1267, hsa-miR-127-3p, hsa-miR-1271-5p, hsa-miR-1272, hsa-miR-1273h-5p, hsa-miR-1275, hsa-miR-1277-5p, hsa-miR-1278, hsa-miR-128-3p, hsa-miR-1281, hsa-miR-1283, hsa-miR-1285-3p, hsa-miR-1289, hsa-miR-129-5p, hsa-miR-1290, hsa-miR-1293,
hsa-miR-1294, hsa-miR-1295b-5p, hsa-miR-1299, hsa-miR-1301-3p, hsa-miR-1304-3p, hsa-miR-1304-5p, hsa-miR-1305, hsa-miR-1306-5p, hsa-miR-1307-3p, hsa-miR-130a-3p, hsa-miR-130b-3p, hsa-miR-130b-5p, hsa-miR-132-3p, hsa-miR-1321, hsa-miR-1322, hsa-miR-1324, hsa-miR-133a-3p, hsa-miR-133b, hsa-miR-134-3p, hsa-miR-134-5p, hsa-miR-1343-3p, hsa-miR-1343-5p, hsa-miR-136-3p, hsa-miR-136-5p, hsa-miR-138-5p,
hsa-miR-140-3p, hsa-miR-140-5p, hsa-miR-141-5p, hsa-miR-142-3p, hsa-miR-142-5p, hsa-miR-143-3p, hsa-miR-143-5p, hsa-miR-144-3p, hsa-miR-145-5p, hsa-miR-146a-3p, hsa-miR-146a-5p, hsa-miR-146b-5p, hsa-miR-1470, hsa-miR-147a, hsa-miR-148a-3p, hsa-miR-148b-3p, hsa-miR-149-3p, hsa-miR-149-5p, hsa-miR-150-5p, hsa-miR-152-3p, hsa-miR-1537-5p, hsa-miR-155-5p, hsa-miR-15a-5p, hsa-miR-15b-5p, hsa-miR-16-1-3p,
hsa-miR-16-2-3p, hsa-miR-16-5p, hsa-miR-17-5p, hsa-miR-181a-5p, hsa-miR-181b-5p, hsa-miR-182-5p, hsa-miR-1827, hsa-miR-183-5p, hsa-miR-185-3p, hsa-miR-185-5p, hsa-miR-186-3p, hsa-miR-186-5p, hsa-miR-188-3p, hsa-miR-188-5p, hsa-miR-18a-3p, hsa-miR-18a-5p, hsa-miR-18b-3p, hsa-miR-18b-5p, hsa-miR-1908-5p, hsa-miR-1909-3p, hsa-miR-190a-3p, hsa-miR-1910-3p, hsa-miR-1911-5p, hsa-miR-1912-3p, hsa-miR-1913,
hsa-miR-1915-3p, hsa-miR-1915-5p, hsa-miR-192-5p, hsa-miR-193b-3p, hsa-miR-194-5p, hsa-miR-195-3p, hsa-miR-195-5p, hsa-miR-196a-3p, hsa-miR-196a-5p, hsa-miR-196b-5p, hsa-miR-1976, hsa-miR-198, hsa-miR-199a-3p, hsa-miR-199a-5p, hsa-miR-19a-3p, hsa-miR-19b-3p, hsa-miR-200b-3p, hsa-miR-200c-3p, hsa-miR-200c-5p, hsa-miR-202-3p, hsa-miR-203a-3p, hsa-miR-204-5p, hsa-miR-205-3p, hsa-miR-205-5p, hsa-miR-2053,
hsa-miR-206, hsa-miR-208a-5p, hsa-miR-208b-5p, hsa-miR-20a-5p, hsa-miR-20b-5p, hsa-miR-21-5p, hsa-miR-210-3p, hsa-miR-211-3p, hsa-miR-211-5p, hsa-miR-2114-5p, hsa-miR-2115-5p, hsa-miR-214-3p, hsa-miR-215-3p, hsa-miR-215-5p, hsa-miR-216a-3p, hsa-miR-216b-5p, hsa-miR-218-2-3p, hsa-miR-218-5p, hsa-miR-219b-3p, hsa-miR-221-5p, hsa-miR-223-5p, hsa-miR-224-3p, hsa-miR-23a-3p, hsa-miR-24-3p, hsa-miR-2467-3p,
hsa-miR-25-5p, hsa-miR-2681-5p, hsa-miR-26a-1-3p, hsa-miR-26a-2-3p, hsa-miR-26a-5p, hsa-miR-26b-5p, hsa-miR-27a-3p, hsa-miR-27a-5p, hsa-miR-27b-3p, hsa-miR-296-3p, hsa-miR-296-5p, hsa-miR-297, hsa-miR-299-3p, hsa-miR-29a-3p, hsa-miR-29b-1-5p, hsa-miR-29b-3p, hsa-miR-29c-3p, hsa-miR-301a-3p, hsa-miR-301b-3p, hsa-miR-302a-5p, hsa-miR-302b-5p, hsa-miR-302c-3p, hsa-miR-302d-3p, hsa-miR-302d-5p, hsa-miR-302f,
hsa-miR-3064-3p, hsa-miR-3064-5p, hsa-miR-3065-5p, hsa-miR-3074-5p, hsa-miR-30a-3p, hsa-miR-30a-5p, hsa-miR-30b-3p, hsa-miR-30b-5p, hsa-miR-30c-5p, hsa-miR-30d-3p, hsa-miR-30d-5p, hsa-miR-30e-3p, hsa-miR-30e-5p, hsa-miR-3118, hsa-miR-3119, hsa-miR-3120-5p, hsa-miR-3121-3p, hsa-miR-3121-5p, hsa-miR-3124-3p, hsa-miR-3126-5p, hsa-miR-3130-3p, hsa-miR-3135b, hsa-miR-3136-5p, hsa-miR-3142, hsa-miR-3148,
hsa-miR-3149, hsa-miR-3150a-3p, hsa-miR-3150a-5p, hsa-miR-3150b-3p, hsa-miR-3150b-5p, hsa-miR-3151-5p, hsa-miR-3153, hsa-miR-3154, hsa-miR-3156-3p, hsa-miR-3156-5p, hsa-miR-3157-3p, hsa-miR-3160-3p, hsa-miR-3162-3p, hsa-miR-3163, hsa-miR-3166, hsa-miR-3167, hsa-miR-3173-5p, hsa-miR-3175, hsa-miR-3176, hsa-miR-3179, hsa-miR-3183, hsa-miR-3185, hsa-miR-3186-5p, hsa-miR-3187-3p, hsa-miR-3187-5p,
hsa-miR-3190-5p, hsa-miR-3191-5p, hsa-miR-3198, hsa-miR-32-5p, hsa-miR-3201, hsa-miR-320a-3p, hsa-miR-320b, hsa-miR-320c, hsa-miR-320d, hsa-miR-324-3p, hsa-miR-325, hsa-miR-326, hsa-miR-328-3p, hsa-miR-328-5p, hsa-miR-329-3p, hsa-miR-330-3p, hsa-miR-331-3p, hsa-miR-335-3p, hsa-miR-335-5p, hsa-miR-338-5p, hsa-miR-339-5p, hsa-miR-346, hsa-miR-34a-5p, hsa-miR-34b-3p, hsa-miR-3529-3p,
hsa-miR-3609, hsa-miR-361-3p, hsa-miR-361-5p, hsa-miR-3612, hsa-miR-3614-5p, hsa-miR-3616-3p, hsa-miR-3619-5p, hsa-miR-362-3p, hsa-miR-3620-3p, hsa-miR-363-3p, hsa-miR-363-5p, hsa-miR-3646, hsa-miR-3652, hsa-miR-3655, hsa-miR-3657, hsa-miR-3658, hsa-miR-3659, hsa-miR-3662, hsa-miR-3663-5p, hsa-miR-3664-5p, hsa-miR-3665, hsa-miR-3666, hsa-miR-3667-3p, hsa-miR-3668, hsa-miR-367-5p,
hsa-miR-3671, hsa-miR-3672, hsa-miR-3680-3p, hsa-miR-3681-3p, hsa-miR-3688-3p, hsa-miR-3689a-3p, hsa-miR-3689a-5p, hsa-miR-3689b-3p, hsa-miR-3689b-5p, hsa-miR-3689c, hsa-miR-3689d, hsa-miR-3689e, hsa-miR-3689f, hsa-miR-369-3p, hsa-miR-369-5p, hsa-miR-3690, hsa-miR-370-5p, hsa-miR-3714, hsa-miR-371a-5p, hsa-miR-371b-5p, hsa-miR-372-3p, hsa-miR-372-5p, hsa-miR-373-3p, hsa-miR-373-5p, hsa-miR-374a-5p,
hsa-miR-374b-3p, hsa-miR-374b-5p, hsa-miR-375-3p, hsa-miR-377-3p, hsa-miR-377-5p, hsa-miR-378a-3p, hsa-miR-378a-5p, hsa-miR-378g, hsa-miR-378j, hsa-miR-379-3p, hsa-miR-380-3p, hsa-miR-381-3p, hsa-miR-382-3p, hsa-miR-383-5p, hsa-miR-3910, hsa-miR-3915, hsa-miR-3918, hsa-miR-3922-3p, hsa-miR-3922-5p, hsa-miR-3924, hsa-miR-3925-3p, hsa-miR-3927-5p, hsa-miR-3928-3p, hsa-miR-3929, hsa-miR-3934-5p,
hsa-miR-3941, hsa-miR-3944-5p, hsa-miR-3960, hsa-miR-3977, hsa-miR-409-3p, hsa-miR-410-3p, hsa-miR-411-3p, hsa-miR-412-3p, hsa-miR-421, hsa-miR-423-3p, hsa-miR-424-5p, hsa-miR-4252, hsa-miR-4253, hsa-miR-4254, hsa-miR-4257, hsa-miR-4263, hsa-miR-4266, hsa-miR-4269, hsa-miR-4270, hsa-miR-4276, hsa-miR-4278, hsa-miR-4279, hsa-miR-4283, hsa-miR-4284, hsa-miR-4286,
hsa-miR-4288, hsa-miR-429, hsa-miR-4291, hsa-miR-4292, hsa-miR-4294, hsa-miR-4295, hsa-miR-4300, hsa-miR-4301, hsa-miR-4302, hsa-miR-4306, hsa-miR-4307, hsa-miR-4309, hsa-miR-4310, hsa-miR-4316, hsa-miR-433-5p, hsa-miR-4418, hsa-miR-4421, hsa-miR-4423-5p, hsa-miR-4426, hsa-miR-4429, hsa-miR-4430, hsa-miR-4434, hsa-miR-4435, hsa-miR-4437, hsa-miR-4439,
hsa-miR-4441, hsa-miR-4446-5p, hsa-miR-4447, hsa-miR-4450, hsa-miR-4452, hsa-miR-4456, hsa-miR-4458, hsa-miR-4467, hsa-miR-4468, hsa-miR-4469, hsa-miR-4470, hsa-miR-4472, hsa-miR-4477a, hsa-miR-4477b, hsa-miR-4478, hsa-miR-4481, hsa-miR-4483, hsa-miR-4485-5p, hsa-miR-4487, hsa-miR-4489, hsa-miR-4492, hsa-miR-4495, hsa-miR-4496, hsa-miR-4497, hsa-miR-4498,
hsa-miR-449a, hsa-miR-4500, hsa-miR-4505, hsa-miR-450b-5p, hsa-miR-4510, hsa-miR-4511, hsa-miR-4512, hsa-miR-4513, hsa-miR-4516, hsa-miR-451b, hsa-miR-452-3p, hsa-miR-4522, hsa-miR-4523, hsa-miR-4524a-3p, hsa-miR-4524a-5p, hsa-miR-4524b-3p, hsa-miR-4524b-5p, hsa-miR-4525, hsa-miR-4528, hsa-miR-4529-5p, hsa-miR-4530, hsa-miR-4534, hsa-miR-4536-5p, hsa-miR-4537, hsa-miR-454-3p,
hsa-miR-454-5p, hsa-miR-455-3p, hsa-miR-4632-3p, hsa-miR-4635, hsa-miR-4637, hsa-miR-4638-3p, hsa-miR-4638-5p, hsa-miR-4639-3p, hsa-miR-4640-5p, hsa-miR-4644, hsa-miR-4645-5p, hsa-miR-4647, hsa-miR-4649-3p, hsa-miR-4650-5p, hsa-miR-4651, hsa-miR-4655-5p, hsa-miR-4658, hsa-miR-4659a-3p, hsa-miR-4659b-3p, hsa-miR-4661-3p, hsa-miR-4662a-5p, hsa-miR-4662b, hsa-miR-4665-5p, hsa-miR-4667-3p, hsa-miR-4667-5p,
hsa-miR-4670-3p, hsa-miR-4670-5p, hsa-miR-4673, hsa-miR-4674, hsa-miR-4677-3p, hsa-miR-4679, hsa-miR-4682, hsa-miR-4685-5p, hsa-miR-4691-5p, hsa-miR-4694-5p, hsa-miR-4695-3p, hsa-miR-4695-5p, hsa-miR-4697-3p, hsa-miR-4698, hsa-miR-4699-3p, hsa-miR-4700-5p, hsa-miR-4701-5p, hsa-miR-4704-3p, hsa-miR-4705, hsa-miR-4709-3p, hsa-miR-4710, hsa-miR-4713-5p, hsa-miR-4714-5p, hsa-miR-4716-3p, hsa-miR-4716-5p,
hsa-miR-4718, hsa-miR-4719, hsa-miR-4722-3p, hsa-miR-4722-5p, hsa-miR-4723-3p, hsa-miR-4723-5p, hsa-miR-4726-3p, hsa-miR-4726-5p, hsa-miR-4728-5p, hsa-miR-4729, hsa-miR-4731-5p, hsa-miR-4732-5p, hsa-miR-4735-5p, hsa-miR-4738-5p, hsa-miR-4739, hsa-miR-4740-3p, hsa-miR-4742-3p, hsa-miR-4743-3p, hsa-miR-4745-5p, hsa-miR-4746-3p, hsa-miR-4751, hsa-miR-4753-3p, hsa-miR-4755-3p, hsa-miR-4755-5p, hsa-miR-4756-5p,
hsa-miR-4757-5p, hsa-miR-4758-5p, hsa-miR-4760-3p, hsa-miR-4761-3p, hsa-miR-4761-5p, hsa-miR-4762-5p, hsa-miR-4763-3p, hsa-miR-4765, hsa-miR-4767, hsa-miR-4768-3p, hsa-miR-4768-5p, hsa-miR-4772-3p, hsa-miR-4773, hsa-miR-4778-3p, hsa-miR-4778-5p, hsa-miR-4779, hsa-miR-4780, hsa-miR-4782-5p, hsa-miR-4784, hsa-miR-4789-5p, hsa-miR-4790-3p, hsa-miR-4791, hsa-miR-4793-3p, hsa-miR-4793-5p, hsa-miR-4797-5p,
hsa-miR-4799-5p, hsa-miR-483-3p, hsa-miR-484, hsa-miR-485-5p, hsa-miR-486-5p, hsa-miR-487a-3p, hsa-miR-487b-3p, hsa-miR-488-3p, hsa-miR-491-5p, hsa-miR-493-5p, hsa-miR-495-3p, hsa-miR-497-5p, hsa-miR-4999-5p, hsa-miR-499a-3p, hsa-miR-499b-3p, hsa-miR-499b-5p, hsa-miR-5001-5p, hsa-miR-5002-3p, hsa-miR-5003-5p, hsa-miR-5004-5p, hsa-miR-5006-3p, hsa-miR-5008-3p, hsa-miR-5008-5p, hsa-miR-500b-3p, hsa-miR-5010-3p,
hsa-miR-5010-5p, hsa-miR-5011-5p, hsa-miR-502-5p, hsa-miR-503-5p, hsa-miR-504-3p, hsa-miR-504-5p, hsa-miR-506-3p, hsa-miR-506-5p, hsa-miR-507, hsa-miR-508-5p, hsa-miR-509-3-5p, hsa-miR-509-3p, hsa-miR-509-5p, hsa-miR-511-3p, hsa-miR-511-5p, hsa-miR-513a-5p, hsa-miR-513b-5p, hsa-miR-516a-3p, hsa-miR-516b-3p, hsa-miR-5189-5p, hsa-miR-5192, hsa-miR-5193, hsa-miR-5195-3p, hsa-miR-5196-3p, hsa-miR-519a-3p,
hsa-miR-519b-3p, hsa-miR-519c-3p, hsa-miR-519d-3p, hsa-miR-520b-3p, hsa-miR-520f-3p, hsa-miR-520g-3p, hsa-miR-520h, hsa-miR-522-3p, hsa-miR-526b-3p, hsa-miR-526b-5p, hsa-miR-532-3p, hsa-miR-539-3p, hsa-miR-541-3p, hsa-miR-541-5p, hsa-miR-543, hsa-miR-544a, hsa-miR-548a-3p, hsa-miR-548ac, hsa-miR-548ae-3p, hsa-miR-548ah-3p, hsa-miR-548ah-5p, hsa-miR-548aj-3p, hsa-miR-548aj-5p, hsa-miR-548am-3p, hsa-miR-548aq-3p,
hsa-miR-548ar-3p, hsa-miR-548at-5p, hsa-miR-548az-3p, hsa-miR-548az-5p, hsa-miR-548b-3p, hsa-miR-548bb-3p, hsa-miR-548c-3p, hsa-miR-548d-3p, hsa-miR-548e-3p, hsa-miR-548e-5p, hsa-miR-548f-3p, hsa-miR-548f-5p, hsa-miR-548g-5p, hsa-miR-548h-3p, hsa-miR-548j-3p, hsa-miR-548n, hsa-miR-548p, hsa-miR-548s, hsa-miR-548t-5p, hsa-miR-548x-3p, hsa-miR-548x-5p, hsa-miR-548z, hsa-miR-550a-3p, hsa-miR-550b-3p, hsa-miR-557,
hsa-miR-5571-3p, hsa-miR-558, hsa-miR-5580-3p, hsa-miR-5581-3p, hsa-miR-5582-3p, hsa-miR-5582-5p, hsa-miR-5584-3p, hsa-miR-5586-3p, hsa-miR-5588-3p, hsa-miR-5590-3p, hsa-miR-5591-5p, hsa-miR-561-3p, hsa-miR-561-5p, hsa-miR-567, hsa-miR-568, hsa-miR-5680, hsa-miR-5682, hsa-miR-5688, hsa-miR-5690, hsa-miR-5691, hsa-miR-5692a, hsa-miR-5692b, hsa-miR-5692c, hsa-miR-5693, hsa-miR-5694,
hsa-miR-5696, hsa-miR-5698, hsa-miR-5699-3p, hsa-miR-570-3p, hsa-miR-5703, hsa-miR-5706, hsa-miR-573, hsa-miR-574-5p, hsa-miR-576-5p, hsa-miR-577, hsa-miR-578, hsa-miR-5787, hsa-miR-579-3p, hsa-miR-582-3p, hsa-miR-582-5p, hsa-miR-586, hsa-miR-588, hsa-miR-589-3p, hsa-miR-598-5p, hsa-miR-603, hsa-miR-605-3p, hsa-miR-6069, hsa-miR-607, hsa-miR-6072, hsa-miR-6076,
hsa-miR-6077, hsa-miR-608, hsa-miR-6081, hsa-miR-6083, hsa-miR-6086, hsa-miR-6089, hsa-miR-6090, hsa-miR-612, hsa-miR-6124, hsa-miR-6127, hsa-miR-6128, hsa-miR-6129, hsa-miR-6130, hsa-miR-6131, hsa-miR-6132, hsa-miR-6133, hsa-miR-6134, hsa-miR-615-3p, hsa-miR-616-3p, hsa-miR-616-5p, hsa-miR-6165, hsa-miR-617, hsa-miR-623, hsa-miR-624-3p, hsa-miR-624-5p,
hsa-miR-625-5p, hsa-miR-626, hsa-miR-628-3p, hsa-miR-629-3p, hsa-miR-630, hsa-miR-632, hsa-miR-634, hsa-miR-642a-3p, hsa-miR-642b-3p, hsa-miR-646, hsa-miR-647, hsa-miR-648, hsa-miR-6499-3p, hsa-miR-650, hsa-miR-6500-3p, hsa-miR-6501-5p, hsa-miR-6504-5p, hsa-miR-6507-3p, hsa-miR-6507-5p, hsa-miR-6508-3p, hsa-miR-6510-5p, hsa-miR-6511a-5p, hsa-miR-6514-5p, hsa-miR-6515-5p, hsa-miR-6516-3p,
hsa-miR-6516-5p, hsa-miR-654-5p, hsa-miR-657, hsa-miR-660-3p, hsa-miR-661, hsa-miR-662, hsa-miR-663a, hsa-miR-664b-3p, hsa-miR-665, hsa-miR-670-3p, hsa-miR-670-5p, hsa-miR-6715a-3p, hsa-miR-6715b-3p, hsa-miR-6715b-5p, hsa-miR-6721-5p, hsa-miR-6722-3p, hsa-miR-6726-5p, hsa-miR-6727-3p, hsa-miR-6728-3p, hsa-miR-6729-3p, hsa-miR-6730-3p, hsa-miR-6731-5p, hsa-miR-6732-3p, hsa-miR-6733-3p, hsa-miR-6733-5p,
hsa-miR-6734-3p, hsa-miR-6734-5p, hsa-miR-6735-3p, hsa-miR-6737-3p, hsa-miR-6738-3p, hsa-miR-6739-5p, hsa-miR-6740-3p, hsa-miR-6741-3p, hsa-miR-6742-3p, hsa-miR-6742-5p, hsa-miR-6744-3p, hsa-miR-6745, hsa-miR-6746-5p, hsa-miR-6747-3p, hsa-miR-6748-3p, hsa-miR-6748-5p, hsa-miR-6749-3p, hsa-miR-675-3p, hsa-miR-6750-5p, hsa-miR-6751-5p, hsa-miR-6752-3p, hsa-miR-6752-5p, hsa-miR-6754-3p, hsa-miR-6754-5p, hsa-miR-6756-5p,
hsa-miR-6758-5p, hsa-miR-6759-5p, hsa-miR-6760-3p, hsa-miR-6760-5p, hsa-miR-6763-5p, hsa-miR-6764-5p, hsa-miR-6765-5p, hsa-miR-6766-5p, hsa-miR-6768-5p, hsa-miR-6769a-5p, hsa-miR-6769b-3p, hsa-miR-6769b-5p, hsa-miR-6770-5p, hsa-miR-6771-3p, hsa-miR-6771-5p, hsa-miR-6777-5p, hsa-miR-6778-3p, hsa-miR-6778-5p, hsa-miR-6779-5p, hsa-miR-6780a-3p, hsa-miR-6780a-5p, hsa-miR-6782-3p, hsa-miR-6782-5p, hsa-miR-6783-3p, hsa-miR-6783-5p,
hsa-miR-6784-3p, hsa-miR-6785-5p, hsa-miR-6787-5p, hsa-miR-6789-5p, hsa-miR-6790-3p, hsa-miR-6790-5p, hsa-miR-6791-3p, hsa-miR-6791-5p, hsa-miR-6792-3p, hsa-miR-6793-3p, hsa-miR-6793-5p, hsa-miR-6794-3p, hsa-miR-6794-5p, hsa-miR-6796-5p, hsa-miR-6797-3p, hsa-miR-6797-5p, hsa-miR-6798-5p, hsa-miR-6799-3p, hsa-miR-6799-5p, hsa-miR-6801-3p, hsa-miR-6803-5p, hsa-miR-6805-3p, hsa-miR-6805-5p, hsa-miR-6807-5p, hsa-miR-6808-5p,
hsa-miR-6809-3p, hsa-miR-6810-3p, hsa-miR-6811-3p, hsa-miR-6812-3p, hsa-miR-6817-3p, hsa-miR-6818-3p, hsa-miR-6818-5p, hsa-miR-6819-3p, hsa-miR-6820-5p, hsa-miR-6821-3p, hsa-miR-6822-5p, hsa-miR-6824-5p, hsa-miR-6825-5p, hsa-miR-6826-3p, hsa-miR-6826-5p, hsa-miR-6827-5p, hsa-miR-6829-3p, hsa-miR-6830-3p, hsa-miR-6831-5p, hsa-miR-6832-3p, hsa-miR-6832-5p, hsa-miR-6833-3p, hsa-miR-6834-5p, hsa-miR-6835-3p, hsa-miR-6835-5p,
hsa-miR-6836-5p, hsa-miR-6837-3p, hsa-miR-6837-5p, hsa-miR-6838-3p, hsa-miR-6838-5p, hsa-miR-6839-5p, hsa-miR-6840-3p, hsa-miR-6841-3p, hsa-miR-6842-3p, hsa-miR-6842-5p, hsa-miR-6843-3p, hsa-miR-6844, hsa-miR-6845-3p, hsa-miR-6846-5p, hsa-miR-6848-3p, hsa-miR-6848-5p, hsa-miR-6849-3p, hsa-miR-6851-5p, hsa-miR-6852-5p, hsa-miR-6855-3p, hsa-miR-6856-5p, hsa-miR-6857-3p, hsa-miR-6857-5p, hsa-miR-6860, hsa-miR-6862-3p,
hsa-miR-6862-5p, hsa-miR-6864-3p, hsa-miR-6865-3p, hsa-miR-6867-5p, hsa-miR-6868-3p, hsa-miR-6869-5p, hsa-miR-6870-3p, hsa-miR-6870-5p, hsa-miR-6871-3p, hsa-miR-6873-3p, hsa-miR-6873-5p, hsa-miR-6875-3p, hsa-miR-6875-5p, hsa-miR-6876-3p, hsa-miR-6877-3p, hsa-miR-6878-5p, hsa-miR-6880-5p, hsa-miR-6881-3p, hsa-miR-6883-5p, hsa-miR-6884-5p, hsa-miR-6885-5p, hsa-miR-6888-3p, hsa-miR-6889-5p, hsa-miR-6890-3p, hsa-miR-6891-3p,
hsa-miR-6892-3p, hsa-miR-6893-5p, hsa-miR-7-1-3p, hsa-miR-7-2-3p, hsa-miR-7-5p, hsa-miR-7106-5p, hsa-miR-7109-3p, hsa-miR-7109-5p, hsa-miR-7110-3p, hsa-miR-7110-5p, hsa-miR-7111-3p, hsa-miR-7111-5p, hsa-miR-7114-3p, hsa-miR-7114-5p, hsa-miR-7151-5p, hsa-miR-7152-5p, hsa-miR-7153-5p, hsa-miR-7154-5p, hsa-miR-7157-3p, hsa-miR-7157-5p, hsa-miR-7160-5p, hsa-miR-7162-5p, hsa-miR-718, hsa-miR-744-3p, hsa-miR-744-5p,
hsa-miR-761, hsa-miR-762, hsa-miR-764, hsa-miR-765, hsa-miR-766-5p, hsa-miR-767-5p, hsa-miR-769-5p, hsa-miR-7703, hsa-miR-7705, hsa-miR-7845-5p, hsa-miR-7847-3p, hsa-miR-7852-3p, hsa-miR-7853-5p, hsa-miR-7854-3p, hsa-miR-7855-5p, hsa-miR-7856-5p, hsa-miR-7977, hsa-miR-8055, hsa-miR-8060, hsa-miR-8064, hsa-miR-8072, hsa-miR-8073, hsa-miR-8077, hsa-miR-8082, hsa-miR-8084,
hsa-miR-8085, hsa-miR-8089, hsa-miR-8485, hsa-miR-873-3p, hsa-miR-874-3p, hsa-miR-875-3p, hsa-miR-876-5p, hsa-miR-877-3p, hsa-miR-885-5p, hsa-miR-888-3p, hsa-miR-9-3p, hsa-miR-9-5p, hsa-miR-920, hsa-miR-922, hsa-miR-92a-2-5p, hsa-miR-92a-3p, hsa-miR-92b-3p, hsa-miR-93-5p, hsa-miR-939-3p, hsa-miR-939-5p, hsa-miR-940, hsa-miR-942-3p, hsa-miR-942-5p, hsa-miR-943, hsa-miR-95-5p,
hsa-miR-9500, hsa-miR-96-5p, hsa-miR-98-5p

microRNA set: heparin binding (GO:0008201)
